P4E6
Homo sapiens, Harmonizome dataset DepMap CRISPR Gene Dependency

Prostate Adenocarcinoma cell line (Cancer Dependency Map)

Link: https://depmap.org/portal/cell_line/ACH-001627
Set type: cell line
Association: gene-cell line associations by sensitivity of cell line to gene knockdown
Measurement: relative cell proliferation

Genes (350):
NSDHL, EBP, ACAT2, SLC25A36, CYP51A1, NR3C1, SC5D, SLC7A6, MSMO1, SPPL3, CAPZA1, LSS, EXOC6B, HSD17B7, UBE3A, TIMM21, TMEM131, DMAC2, TRAPPC12, TMEM51, YBEY, TMEM220, C6orf136, TMEM170A, SQLE,
SREBF2, BLTP1, MTERF1, SACK1D, RHOT2, NDUFAF5, ATPAF2, DDIT4, MRRF, AGPS, KRT33B, CCL23, CAMSAP2, COX16, NUBPL, CWF19L1, RGR, TJP1, MRPL52, ATAD3B, ERI3, COX14, SACK1H, SLC25A33, F11R,
NDUFAF6, MNT, GTPBP10, USB1, HCCS, DNASE1L1, TMCO6, CLMP, TP63, GOSR1, MALSU1, TSC1, NPAS2, DMAC1, FANCL, TAF9B, COX15, RMND1, PTCHD4, FDFT1, LARP7, ZNF219, TRMT13, FANCC, FOXRED1,
GFM2, MRM3, ABRAXAS2, OR4K15, COQ6, BRIP1, ECSIT, CTDSPL2, GAB1, ERCC4, CH25H, WBP4, COQ7, LBR, AKR1B1, TECR, TNS4, TRIP4, CERT1, FANCD2, MTO1, CPAP, NFU1, CWC27, IST1,
TACO1, COQ5, MAPKAPK3, ELOVL5, ACAD9, ALDH9A1, RNH1, MGAT2, MAN2A1, SYPL1, NME6, ZNF511, TRIT1, FANCA, DPPA4, RBFA, RBM18, TFB1M, PET100, KCNMB1, TMEM11, RTN4IP1, MTG1, SLC25A19, MDK,
NDUFA3, DCP2, UQCC1, ARMH3, FANCI, GPR108, LIN37, ASTN1, ASCC2, ID1, MRPL13, SLC31A1, TRIM40, SLC30A9, MTFMT, PROK2, EMC2, TRAPPC2L, GRSF1, BOLA3, FOXO3B, MGLL, PET117, AMPD2, PPME1,
RNF25, KLHL41, TRAPPC13, MTRFR, EXOC4, XRCC4, OAZ3, POTEF, RAD50, LIG3, PDSS2, NDUFB2, CREB1, OXSM, ANKS6, SLC25A51, NARS2, NDUFAF7, MDC1, VAMP3, LIPT2, EXOC7, NDUFA10, GOLT1B, GATB,
BLM, FASTKD5, SLC25A32, ITGB1, HIGD2A, MAN1A2, IBA57, EEF2K, TIAL1, FAM110C, TSC2, NDUFS7, SPDYE4, USF2, INHBB, GFRA3, NDUFV2, FURIN, PTAR1, ALKBH1, A4GALT, SMR3A, MGAT1, RFFL, COX8A,
NUP188, NDUFB5, CIDEA, NGRN, CIB4, NDUFA5, RND1, EXOC2, AAGAB, NDUFS4, UBE2T, ERCC1, NHSL3, STIP1, MRPL22, GADD45GIP1, NDUFAF4, POLG2, NDUFA9, DDX28, CARS2, ZNF674, LTAP1, NDUFC1, SAMHD1,
MRPS17, SUCLG2, UQCC2, TXN2, NEXMIF, PUS1, C19orf25, DDX19A, FASN, PABIR1, COA3, EGFR, ACACA, PIGL, ELAVL1, FAR1, EXOG, TMEM127, ADH5, PITRM1, CIAO2A, PYURF, MPV17L2, TEAD1, FANCE,
NDUFA1, FAAP100, MRPS33, FKBPL, SLC12A2, GTF3C6, DPT, NDUFB11, FADS2, NOA1, TUT4, CAMKV, LRRC59, LRIF1, TOMM70, FASTKD4, RMI2, MIPEP, TIMMDC1, MRPL44, BCL2L11, DARS2, TRUB2, PDSS1, GALP,
EDC4, AURKAIP1, DHCR7, DNAJA2, PALB2, CLIC6, VPS53, TRPM1, NDUFV1, CEPT1, HNRNPF, COX19, GATC, TRERF1, VPS36, NKX3-1, SNRPA, ARMC5, ZBTB48, OR52E4, MRPL11, RFWD3, MRPL54, TOP3B, PI4KB,
FKBP15, TUFM, CCS, NCOR1, ZNF681, NDUFAF3, C1orf162, ASCC3, ATP6V0E1, MRPL40, CD2BP2, CROCC, FN3KRP, ATP5PF, OCM2, COX10, CWC25, POLG, TEFM, HMGXB3, FBXL20, C14orf180, GDF7, SACK1B, PHF8,
ZBTB7A, UBA6, MRPL42, LENG8, OLFML2A, NSRP1, FOXM1, ARHGAP22, ALG10, HARS2, TRMT6, MRPS15, PLEKHH3, MRPL20, STXBP3, MCPH1, CCDC93, MTRF1L, SCO2, RAB35, OXTR, SCT, SLC22A3, SPATA32, MTERF3
